# FAM153B

Organism: Homo sapiens
Source: miEAA, NPInter mature

microRNAs (11):
hsa-miR-105-3p, hsa-miR-1281, hsa-miR-150-3p, hsa-miR-1976, hsa-miR-3137, hsa-miR-342-3p, hsa-miR-4284, hsa-miR-541-3p, hsa-miR-544b, hsa-miR-764, hsa-miR-934
